interleukin-4 receptor activity
Gallus gallus, Gene Ontology annotations

Combining with interleukin-4 and transmitting the signal from one side of the membrane to the other to initiate a change in cell activity.

Identifier: GO:0004913
Synonyms: IL-4 receptor activity; IL-4R
Parent terms: is a cytokine receptor activity
Aspect: molecular function
Evidence codes: IBA biological aspect of ancestor

Genes annotated directly (1):
- IL4R (interleukin 4 receptor): enables, IBA
